Organism: Homo sapiens
Source: Enrichr library UK Biobank GWAS v1
Set type: genes mapped to variants associated with a trait
Resource: https://www.ukbiobank.ac.uk/tag/gwas/

Genes (13):
- F11 (coagulation factor XI)
- SURF6 (surfeit 6)
- FNBP4 (formin binding protein 4)
- SERINC5 (serine incorporator 5)
- DPT (dermatopontin)
- PACSIN3 (protein kinase C and casein kinase substrate in neurons 3)
- FGA (fibrinogen alpha chain)
- SLC19A2 (solute carrier family 19 member 2)
- F5 (coagulation factor V)
- PPP1R14C (protein phosphatase 1 regulatory inhibitor subunit 14C)
- ARHGAP1 (Rho GTPase activating protein 1)
- TSPAN15 (tetraspanin 15)
- F2 (coagulation factor II, thrombin)

Set: Self-reported pulmonary embolism (+/-dvt) 20002 1093
